# C5-methylcytidine-containing RNA reader activity

Organism: Danio rerio
Source: Gene Ontology annotations
Aspect: molecular function
Evidence codes: IBA biological aspect of ancestor; IDA direct assay; ISS sequence or structural similarity

A protein adaptor that recognizes and binds an RNA molecule modified by C5-methylcytidine.

Genes annotated directly (3):
- c1qbp (complement C1q binding protein): enables, IBA
- ybx1 (Y box binding protein 1): enables, IDA PMID:31399345
- ythdf2 (YTH N6-methyladenosine RNA binding protein F2): enables, ISS

Identifier: GO:0062153
Parent terms: is a protein-RNA adaptor activity
